Organism: Homo sapiens
Source: miEAA, NPInter mature

microRNAs (28):
- hsa-miR-125a-3p
- hsa-miR-1271-5p
- hsa-miR-134-5p
- hsa-miR-138-2-3p
- hsa-miR-183-3p
- hsa-miR-205-3p
- hsa-miR-208a-3p
- hsa-miR-208b-3p
- hsa-miR-29a-3p
- hsa-miR-29b-2-5p
- hsa-miR-29c-3p
- hsa-miR-30a-3p
- hsa-miR-30d-3p
- hsa-miR-30e-3p
- hsa-miR-3118
- hsa-miR-3120-3p
- hsa-miR-3136-5p
- hsa-miR-3185
- hsa-miR-345-5p
- hsa-miR-431-3p
- hsa-miR-487b-3p
- hsa-miR-495-3p
- hsa-miR-499a-3p
- hsa-miR-545-3p
- hsa-miR-548p
- hsa-miR-5688
- hsa-miR-769-3p
- hsa-miR-96-3p

microRNA set: TRIM37
